microRNA set: CAACACU
Species: Sus scrofa
Database: miEAA, miRBase Seed family mature

microRNAs (1):
ssc-miR-505
